microRNA: mmu-miR-761
Species: Mus musculus
Database: DIANA-TarBase v9

Targets supported by HITS-CLIP (11):
Scd2, Rasgrp1, Tgfbr1, Fzd5, Septin7, Tmem64, Il7r, Lzts3, Bach2, Ncapd2, Klf5
